Signature: Leukemia_Bogni06_82genes_267BorTLineage
Species: Homo sapiens
Database: GeneSigDB
Description: Supplementary Table S8: Candidate genes associated with t-ML development after ALL treatment. Using a Cox regression model among the 267 B- or T-lineage patients  we found 84 probes significantly associated with t-ML development (? = 0.01). Probeset: probe set name. Description: Gene annotations for the human U95A chip  available at http://hcapps2.web.stjude.org/hcnetdat/affy/u95Av2.php Relative expression of the probe set in those who did develop t-ML compared to those who did not. P value for the chi-square test
Tissue: Leukemia
Study organism: Human
Platform: affy_HG-U95Av2
Source paper: PMID 16341039, TableS81

Genes (55):
PAX5, RPL11, RPL4, NR2C1, DEFA3, FMO3, NFATC4, EPB41, ACOX1, CCND1, SLC10A1, PREP, PPT2, NPR2, RPS21, FLNA, INHBB, RPL17, BLVRA, HNF4A, ATP1B2, TULP3, SLC35G6, EFEMP1, FBXO21,
KLK10, PDE3A, S100A2, TNFRSF10B, CLPP, CCNG2, RPS27A, MTMR8, MYL1, HNRNPDL, RFNG, S100A4, TREX1, KLRC2, MSH4, PGK1, FSCN2, UGT2B15, SEMA6C, UCN, SLC25A6, DNAJA2, CDH2, CD2AP, PTGDS,
VAMP3, COX7A1, CCNG1, H4C3, MYB
